Phenotype: head tilt
Species: Rattus norvegicus
Database: Rat Genome Database, Mammalian Phenotype annotations
Description: condition in which the portion of the body containing the brain and organs of sight, hearing, taste, and smell lists to the side
Identifier: MP:0005191
Parent terms: is a abnormal head movements

Genes whose perturbation gives this phenotype (1):
- Otos (otospiralin): PMID:11880501
